GO term: [2Fe-2S] cluster assembly
Species: Candidozyma auris
Database: Gene Ontology annotations
Description: The incorporation of two iron atoms and two sulfur atoms into an iron-sulfur cluster.
Identifier: GO:0044571
Synonyms: 2Fe-2S cluster assembly
Parent terms: is a iron-sulfur cluster assembly
Aspect: biological process
Evidence codes: IEA electronic annotation

Genes annotated directly (3):
- B9J08_001652: acts upstream of or within, IEA
- B9J08_005097: acts upstream of or within, IEA
- B9J08_005432: acts upstream of or within, IEA
